Organism: Homo sapiens
Source: Enrichr library DisGeNET
Set type: genes associated with a disease
Resource: https://www.disgenet.org

Genes (13):
- ATP2B3 (ATPase plasma membrane Ca2+ transporting 3)
- TRPV1 (transient receptor potential cation channel subfamily V member 1)
- TSEN2 (tRNA splicing endonuclease subunit 2)
- FLCN (folliculin)
- RAI1 (retinoic acid induced 1)
- TANGO2 (transport and golgi organization 2 homolog)
- ASAH1 (N-acylsphingosine amidohydrolase 1)
- TSEN34 (tRNA splicing endonuclease subunit 34)
- TRPA1 (transient receptor potential cation channel subfamily A member 1)
- MEGF10 (multiple EGF like domains 10)
- CNTNAP1 (contactin associated protein 1)
- TSEN54 (tRNA splicing endonuclease subunit 54)
- ADCY6 (adenylate cyclase 6)

Gene list: Oropharyngeal Dysphagia
